Organism: Mus musculus
Source: Rat Genome Database disease ontology annotations
Evidence codes: IAGP association of genotype and phenotype; ISO sequence orthology

Genes annotated directly (4):
- Evc (EvC ciliary complex subunit 1): IAGP from MouseDO; ISO from CTD; ISO from OMIM; 4 more
- Evc2 (EvC ciliary complex subunit 2): IAGP from MouseDO; ISO from CTD; ISO from OMIM; 1 more | susceptibility, ISO PMID:12571802
- Ift54 (intraflagellar transport 54): ISO from ClinVar PMID:25741868
- Wdr35 (WD repeat domain 35): ISO from ClinVar PMID:25741868; ISO PMID:25908617

Further genes annotated to more specific terms (7):
Ttc21b Dync2h1 Nek1 Dync2li1 C2cd3 Ift172 Ift140

Disease: Ellis-Van Creveld syndrome
A syndrome characterized by short limbs, short ribs, postaxial polydactyly, dysplastic nails and teeth, and in many patients congenital cardiac defects that has material basis in homozygous or compound heterozygous mutation in either the EVC or EVC2 gene on chromosome 4p16.2.
Identifier: DOID:12714
Synonyms: Chondroectodermal Dysplasia; chondroectodermal dysplasias; Ellis-Van Creveld dysplasia; EVC; mesoectodermal dysplasia; mesoectodermal dysplasias
Parent terms: is a autosomal recessive disease; is a ectodermal dysplasia; is a osteochondrodysplasia
Child terms with annotated genes: asphyxiating thoracic dystrophy 1 (8)
